GO term: response to muscle stretch
Species: Bos taurus
Database: Gene Ontology annotations
Description: Any process that results in a change in state or activity of a cell or an organism (in terms of movement, secretion, enzyme production, gene expression, etc.) as a result of a myofibril being extended beyond its slack length.
Identifier: GO:0035994
Parent terms: is a response to mechanical stimulus
Child terms with annotated genes: detection of muscle stretch (3)
Aspect: biological process
Evidence codes: IEA electronic annotation

Genes annotated directly: involved in, IEA (6):
ANKRD1, GSN, PIK3CA, RYR2, SLC8A1, SLC9A1

Further genes annotated to more specific terms (3):
CAV3, CSRP3, TCAP
